# Breast_Tangir04_13genes_Dexamethasone

Organism: Homo sapiens
Source: GeneSigDB
Tissue: Breast
Study organism: Human
Platform: Custom Oligo Array
Source paper: PMID 15679045, Table11

Table 1. Mean and range of expression level of selected genes after exposure to dexamethasone.

Genes (6):
PLPP3, STAC, PER1, UGT1A10, ENC1, SGK1
